# lipidfree

Organism: Homo sapiens
Source: Harmonizome dataset GeneRIF Biological Term Annotations
Set type: biological term
Association: gene-biological term associations from literature-supported statements describing functions of genes
Measurement: association by literature curation

Genes (10):
- NR5A2 (nuclear receptor subfamily 5 group A member 2)
- APOA1 (apolipoprotein A1)
- APOA4 (apolipoprotein A4)
- APOE (apolipoprotein E)
- ABCA1 (ATP binding cassette subfamily A member 1)
- MMP14 (matrix metallopeptidase 14)
- MSR1 (macrophage scavenger receptor 1)
- APCS (amyloid P component, serum)
- APOC2 (apolipoprotein C2)
- LCN1 (lipocalin 1)
